# ZNF385B (zinc finger protein 385B)

Organism: Homo sapiens
Source: ChEA3 tissue library, liver
Content: genes co-expressed with the factor in samples of this tissue

Co-expressed genes (300):
KLKB1, ADH6, PBLD, DMGDH, HAO1, GLYAT, ALDH5A1, MMUT, FMO3, FOLH1, PON1, SLC25A13, EPHX2, GBA3, PAH, UPB1, HOGA1, BCKDHB, CDO1, CBR4, ADH1B, ACADL, BHMT2, EHHADH, FAM149A,
HAO2, GYS2, CYP2C9, TAPT1, ADH1A, CAT, FOLH1B, GLYATL1, SORD, CYP4F3, ADHFE1, ACOX2, AGMO, SLC47A1, FMO4, TMT1A, GBP7, ADH1C, CYP4V2, HNMT, CYP2C8, AADAT, CYP2J2, CYP39A1, AQP9,
DHTKD1, NDRG2, GRAMD1C, AKR1D1, PIPOX, CYP4A11, IYD, NADK2, F13B, SEC14L2, GLS2, MTARC2, XDH, OTC, SLC27A5, ALDH8A1, GAS2, HSD17B13, BAAT, DPYS, CYP4F2, ACSM3, SIRT5, ACBD5, SLC10A1,
IVD, TUBE1, NUGGC, ALDOB, TMEM220, SCP2, BCHE, KMO, ABCA8, ZFP1, ADH4, ALDH2, RUNDC3B, SLC2A2, F11, AFM, N4BP2L1, RGN, MOGAT2, PER3, DAO, ABCG5, ACADM, SLCO1B1, DBT,
ABCG8, SLC38A4, OGDHL, HSD11B1, ABCG2, SLC17A1, SMIM14, MAOB, GHR, CYP4F12, CYP4A22, SEPSECS, HSD17B6, CYP2A6, CMBL, PGM1, CTSO, ACSM2A, RAPH1, RDH16, UROC1, SLC6A12, PON3, ALDH6A1, SLC16A2,
PRRG4, SRD5A2, SERPINA4, BDH1, ALDH9A1, HMGCS2, BHMT, ACSM2B, RANBP3L, PHYH, SLC22A1, RIDA, SPRYD4, GATM, ACADSB, GRB14, TCEA3, BPHL, AZGP1P1, PAIP2B, PFKFB1, FETUB, TTPA, HMGCL, ACOT12,
RAPGEF4, BBOX1, USH2A, HIBADH, SLCO1B3, MASP1, EPB41L4B, GCDH, ADI1, PECR, MAT1A, SLC6A1, C8A, GRHPR, AIG1, GOLGA6A, SFXN2, TMEM192, AZGP1, NR1H4, CLYBL, SERPINC1, HAAO, CHN2, COBLL1,
MPDZ, ENTPD5, ABCA6, GCKR, SLC17A3, ASPA, PANK1, LCAT, SLC25A27, HADH, C8B, SLC46A3, HLF, LECT2, IDO2, FTCD, ABAT, IMPA1, A1CF, PI4K2B, CYP27A1, ETNPPL, LPAL2, XYLB, SARDH,
AADAC, DNAJC25, PIGV, DECR1, MTHFD1, ACOX1, ST3GAL6, ALDH7A1, AASS, RORC, DSG1, PCTP, FYB2, GPD1, SHMT1, ECI2, ALB, ACSM5, PRKAG2, SLC22A25, THNSL1, SUCLG2, CPB2, QDPR, AR,
NIT2, AGMAT, AKR1C6P, FXYD1, SERPINA11, PNPO, SLC41A2, KNG1, SERPIND1, PCK2, USP30, GNE, CCL16, ECM2, TPMT, MTND4P20, PUS10, MTARC1, DHRS1, NMRK1, FAHD2A, CFHR2, SLC28A1, APOF, NR1I2,
GSTZ1, SLC35D1, CTD-2299I21.1, ABCA9, CLPX, RBP5, IQGAP2, CNGA1, ALAD, PHYHD1, HSD17B4, CD4, EVA1A, C3P1, ETFDH, CIDEB, ALDH1B1, ARID3C, UGP2, TKFC, HSDL2, NAT2, PROC, PROZ, ANGPTL3,
FAM8A1, TTC38, NAAA, F9, TOM1L1, AMT, SORL1, AGXT2, LDHD, SORBS2, DRD1, SLC6A16, CYP3A43, SHLD2P1, BTD, CDNF, ARG1, ACBD4, SERPINA6, FTOP1, AC006994.3, RP11-48B3.2, HEY2, DCUN1D4, MBL2
